Organism: Homo sapiens
Source: Enrichr library PFOCR Pathways 2023
Set type: genes read from a pathway figure of a published paper
Resource: https://pfocr.wikipathways.org/

Genes (10):
BAD BCL2 C2 EGFR FRS2 MDM2 NF1 PTEN RHEB TSC2

Gene set: PMC3916982 F2
Study: PMC3916982
